DG(20:5(5Z,8Z,11Z,14Z,17Z)/20:5(5Z,8Z,11Z,14Z,17Z)/0:0)
Homo sapiens, Harmonizome dataset HMDB Metabolites of Enzymes

Link: http://www.hmdb.ca/metabolites/HMDB07578
Set type: metabolite
Association: protein-metabolite associations by manual literature curation
Measurement: association by literature curation

Genes (120):
AGK, AKAP13, ARAF, ARHGAP29, ARHGAP45, ARHGEF2, ARHGEF28, AWAT1, AWAT2, BRAF, CDC42BPA, CDC42BPB, CDC42BPG, CDIPT, CDS1, CDS2, CEL, CHN1, CHN2, CHPT1, CIT, DAGLA, DAGLB, DEF8, DGAT1,
DGAT2, DGAT2L6, DGKA, DGKB, DGKD, DGKE, DGKG, DGKH, DGKI, DGKK, DGKQ, DGKZ, GAL3ST1, GMIP, KSR1, KSR2, LIPC, LIPE, LIPF, LIPG, LPL, MOGAT1, MOGAT2, MOGAT3, MYO9A,
MYO9B, PCYT1A, PDZD8, PGS1, PITPNM1, PLCB1, PLCB2, PLCB3, PLCB4, PLCD1, PLCD3, PLCD4, PLCE1, PLCG1, PLCG2, PLCH1, PLCH2, PLCZ1, PLEKHM1, PLEKHM1P1, PLEKHM3, PLPP1, PLPP2, PLPP3, PNLIP,
PNLIPRP1, PNLIPRP2, PNLIPRP3, PNPLA2, PNPLA3, PNPLA4, PRKCA, PRKCB, PRKCD, PRKCE, PRKCG, PRKCH, PRKCI, PRKCQ, PRKCZ, PRKD1, PRKD2, PRKD3, RACGAP1, RAF1, RAPGEF2, RASGRP1, RASGRP2, RASGRP3, RASGRP4,
RASSF1, RASSF5, ROCK1, ROCK2, SGMS1, SGMS2, SNTG1, STAC, STAC2, STAC3, TNS2, TRPC3, TRPC6, TRPC7, UNC13A, UNC13B, UNC13C, VAV1, VAV2, VAV3
